# MP_DECREASED_BODY_SURFACE_TEMPERATURE

Organism: Mus musculus
Source: MSigDB 2026.2.Mm, Mammalian Phenotype Ontology

reduced degree of heat natural to skin-environment interface of a living being

Members (6):
- Dgat2 (diacylglycerol O-acyltransferase 2)
- Letmd1 (LETM1 domain containing 1)
- Opa3 (optic atrophy 3)
- Prkg1 (protein kinase, cGMP-dependent, type I)
- Selenov (selenoprotein V)
- Sod2 (superoxide dismutase 2, mitochondrial)

Exact source: MP:0011015
